Organism: Danio rerio
Source: Gene Ontology annotations
Aspect: cellular component
Evidence codes: IBA biological aspect of ancestor

Genes annotated directly (2):
- csf1rb (colony stimulating factor 1 receptor, b): part of, IBA
- csf1ra (colony stimulating factor 1 receptor, a): part of, IBA

GO term: CSF1-CSF1R complex
A protein complex consisting of a macrophage colony-stimulating factor (CSF1, also called M-CSF) dimer bound to a dimerized receptor (CSF1R, also called FMS). Receptor dimerization requires the presence of the ligand.
Identifier: GO:1990682
Synonyms: CSF1:C-FMS complex; M-CSF:FMS complex; macrophage colony-stimulating factor:receptor complex
Parent terms: is a protein-containing complex
